# Meningococcal infection

Organism: Homo sapiens
Source: Enrichr library Rare Diseases AutoRIF Gene Lists
Set type: genes associated with a disease
Resource: https://amp.pharm.mssm.edu/geneshot/

Genes (129):
- AAMP (angio associated migratory cell protein)
- ABO (ABO, alpha 1-3-N-acetylgalactosaminyltransferase and alpha 1-3-galactosyltransferase)
- ACE (angiotensin I converting enzyme)
- ADRB2 (adrenoceptor beta 2)
- AFP (alpha fetoprotein)
- APC (APC regulator of Wnt signaling pathway)
- APP (amyloid beta precursor protein)
- ASL (argininosuccinate lyase)
- BAD (BCL2 associated agonist of cell death)
- BAX (BCL2 associated X, apoptosis regulator)
- BCR (BCR activator of RhoGEF and GTPase)
- BPI (bactericidal permeability increasing protein)
- C2 (complement C2)
- C3 (complement C3)
- C4A (complement C4A (Chido/Rodgers blood group))
- C4B (complement C4B (Chido/Rodgers blood group))
- C5 (complement C5)
- C6 (complement C6)
- C7 (complement C7)
- C8B (complement C8 beta chain)
- C9 (complement C9)
- CAD (carbamoyl-phosphate synthetase 2, aspartate transcarbamylase, and dihydroorotase)
- CALCA (calcitonin related polypeptide alpha)
- CASP1 (caspase 1)
- CCL2 (C-C motif chemokine ligand 2)
- CCL4 (C-C motif chemokine ligand 4)
- CCL5 (C-C motif chemokine ligand 5)
- CCR5 (C-C motif chemokine receptor 5)
- CCS (copper chaperone for superoxide dismutase)
- CD14 (CD14 molecule)
- CD28 (CD28 molecule)
- CD38 (CD38 molecule)
- CD4 (CD4 molecule)
- CD40 (CD40 molecule)
- CD44 (CD44 molecule (IN blood group))
- CD46 (CD46 molecule)
- CD86 (CD86 molecule)
- CEACAM1 (CEA cell adhesion molecule 1)
- CEACAM5 (CEA cell adhesion molecule 5)
- CFH (complement factor H)
- CFHR3 (complement factor H related 3)
- CFP (complement factor properdin)
- CHAD (chondroadherin)
- CIC (capicua transcriptional repressor)
- CRP (C-reactive protein)
- CXCL10 (C-X-C motif chemokine ligand 10)
- DENND2B (DENN domain containing 2B)
- DHPS (deoxyhypusine synthase)
- DPT (dermatopontin)
- EGFR (epidermal growth factor receptor)
- EPCAM (epithelial cell adhesion molecule)
- ERAS (ES cell expressed Ras)
- F2 (coagulation factor II, thrombin)
- F3 (coagulation factor III, tissue factor)
- F5 (coagulation factor V)
- FAS (Fas cell surface death receptor)
- FH (fumarate hydratase)
- GAL (galanin and GMAP prepropeptide)
- GALE (UDP-galactose-4-epimerase)
- GPI (glucose-6-phosphate isomerase)
- HEXA (hexosaminidase subunit alpha)
- HLA-B (major histocompatibility complex, class I, B)
- HP (haptoglobin)
- ICAM1 (intercellular adhesion molecule 1)
- IL10 (interleukin 10)
- IL1B (interleukin 1 beta)
- IL1RN (interleukin 1 receptor antagonist)
- INHA (inhibin subunit alpha)
- INVS (inversin)
- KIT (KIT proto-oncogene, receptor tyrosine kinase)
- KY (kyphoscoliosis peptidase)
- LBP (lipopolysaccharide binding protein)
- LUM (lumican)
- MAL (mal, T cell differentiation protein (MAL blood group))
- MALL (mal, T cell differentiation protein like)
- MARCO (macrophage receptor with collagenous structure)
- MARS1 (methionyl-tRNA synthetase 1)
- MBL2 (mannose binding lectin 2)
- MBP (myelin basic protein)
- MCC (MCC regulator of Wnt signaling pathway)
- MIF (macrophage migration inhibitory factor)
- MIP (major intrinsic protein of lens fiber)
- MPG (N-methylpurine DNA glycosylase)
- MPL (MPL proto-oncogene, thrombopoietin receptor)
- MSN (moesin)
- MVP (major vault protein)
- MYD88 (MYD88 innate immune signal transduction adaptor)
- NMB (neuromedin B)
- NOD2 (nucleotide binding oligomerization domain containing 2)
- NRL (neural retina leucine zipper)
- OMP (olfactory marker protein)
- OSCAR (osteoclast associated Ig-like receptor)
- PDF (peptide deformylase, mitochondrial)
- PIP (prolactin induced protein)
- POLE (DNA polymerase epsilon, catalytic subunit)
- POLL (DNA polymerase lambda)
- POMC (proopiomelanocortin)
- POR (cytochrome p450 oxidoreductase)
- PROCR (protein C receptor)
- PTH (parathyroid hormone)
- PTS (6-pyruvoyltetrahydropterin synthase)
- RAN (RAN, member RAS oncogene family)
- RELA (RELA proto-oncogene, NF-kB subunit)
- REN (renin)
- RS1 (retinoschisin 1)
- SARS1 (seryl-tRNA synthetase 1)
- SCD (stearoyl-CoA desaturase)
- SERPING1 (serpin family G member 1)
- SMS (spermine synthase)
- SP4 (Sp4 transcription factor)
- SPR (sepiapterin reductase)
- SRC (SRC proto-oncogene, non-receptor tyrosine kinase)
- SRI (sorcin)
- SRL (sarcalumenin)
- ST7 (suppression of tumorigenicity 7)
- STS (steroid sulfatase)
- TBP (TATA-box binding protein)
- TF (transferrin)
- TFPI (tissue factor pathway inhibitor)
- TLE5 (TLE family member 5, transcriptional modulator)
- TLR1 (toll like receptor 1)
- TLR2 (toll like receptor 2)
- TLR3 (toll like receptor 3)
- TLR4 (toll like receptor 4)
- TLR7 (toll like receptor 7)
- TLR9 (toll like receptor 9)
- TNF (tumor necrosis factor)
- TOP2A (DNA topoisomerase II alpha)
- TTPA (alpha tocopherol transfer protein)
